Organism: Caenorhabditis elegans
Source: GTRD 18.06 (part 2 of 3)
Method: at least one ChIP-seq meta-cluster of the factor in the promoter, -1000 to +100 bp from the transcription start site

Bound genes, continued:
F14D12.11, F14F7.6, F14F7.t1, F14H8.10, F14H8.8, F14H8.t1, F15B9.14, F15B9.t1, F15D3.t1, F15E6.3, F15G9.5, F15G9.8, F15G9.t1, F15G9.t2, F16A11.13, F16A11.5, F16B12.4, F16B12.6, F16B4.4, F17A2.t1, F17A9.4, F17A9.5, F17C11.12, F17C11.15, F17C11.24,
F17C11.4, F17C8.10, F17C8.12, F17C8.8, F17E5.2, F17H10.1, F17H10.2, F17H10.8, F17H10.t1, F18A1.11, F18A1.7, F18A11.3, F18C5.13, F18C5.t1, F18E3.11, F18E3.13, F18G5.6, F19B10.1, F19C6.11, F19C6.12, F19C6.2, F19F10.11, F19H6.t1, F19H8.6, F19H8.t1,
F20D1.13, F20D1.15, F20D1.3, F20D12.10, F20D12.12, F20D6.10, F20G2.2, F20H11.4, F21A3.10, F21A3.t2, F21A9.2, F21C10.10, F21C10.3, F21C3.t1, F21D12.3, F21D5.4, F21D5.7, F21F12.2, F21F3.6, F21G4.1, F22B3.16, F22B5.12, F22B7.16, F22B7.t1, F22B7.t5,
F22B8.7, F22D3.4, F22D3.7, F22D6.14, F22D6.8, F22D6.9, F22E12.10, F22E12.9, F22E5.13, F22E5.21, F22E5.6, F22E5.9, F22F1.3, F22F1.5, F22F1.6, F22F1.9, F22F1.t5, F22F1.t6, F22F1.t7, F22F7.2, F22F7.7, F22F7.8, F22G12.t1, F23A7.t1, F23C8.14,
F23D12.t1, F23D12.t2, F23F1.4, F23F1.5, F23H11.4, F23H11.5, F25B4.13, F25B4.14, F25B4.15, F25B4.4, F25B5.3, F25D1.11, F25D1.5, F25D7.11, F25D7.6, F25D7.8, F25D7.9, F25E5.1, F25E5.8, F25F2.1, F25F2.4, F25F6.4, F25F6.t1, F25F6.t2, F25G6.9,
F25H2.15, F25H2.4, F25H5.9, F25H8.2, F25H9.2, F25H9.7, F26A1.1, F26A3.4, F26D11.16, F26E4.14, F26E4.16, F26E4.3, F26E4.4, F26F12.11, F26F12.13, F26F12.15, F26F12.19, F26F12.3, F26F2.7, F26F4.14, F26F4.8, F26F4.9, F26G1.1, F27C1.17, F27C1.2,
F27D4.4, F27D4.7, F28A12.9, F28B12.1, F28C1.1, F28C1.12, F28C10.3, F28C6.11, F28D1.13, F28F5.t1, F28F8.12, F28F8.9, F28F8.t2, F28F8.t3, F28H6.4, F28H6.7, F28H6.8, F28H6.9, F28H6.t1, F28H6.t2, F28H6.t3, F28H6.t5, F28H6.t6, F29A7.3, F29A7.4,
F29A7.6, F29B9.11, F29B9.8, F29C4.12, F29C4.9, F29C4.t1, F29F11.15, F29F11.21, F29G9.10, F30A10.16, F30A10.9, F30F8.1, F30H5.4, F31B12.3, F31B12.6, F31B12.t1, F31C3.6, F31D4.2, F31E3.10, F31E8.10, F31E8.15, F31E8.16, F31E8.21, F31E8.4, F31F7.1,
F31F7.5, F31F7.6, F32A11.1, F32A5.8, F32A6.12, F32A6.t1, F32B4.t1, F32B5.6, F32B5.7, F32B5.9, F32B6.14, F32D8.12, F32D8.13, F32D8.14, F32D8.5, F32E10.10, F32G8.11, F32H2.10, F32H5.1, F32H5.3, F33A8.11, F33C8.4, F33C8.6, F33C8.7, F33C8.8,
F33C8.9, F33D11.15, F33D11.t2, F33G12.9, F33G12.t1, F33H2.2, F33H2.3, F34D10.4, F34H10.6, F34H10.8, F35A5.10, F35A5.8, F35A5.t1, F35C11.6, F35D11.4, F35D2.16, F35F10.1, F35F11.4, F35G12.7, F35G2.3, F35H12.1, F35H8.10, F35H8.2, F35H8.t1, F36A2.7,
F36A2.9, F36D3.1, F36D4.10, F36D4.4, F36D4.5, F36D4.t2, F36F2.1, F36H1.13, F36H1.14, F36H12.14, F36H12.65, F36H12.66, F37A4.1, F37A4.2, F37A8.1, F37B12.5, F37B12.9, F37C4.4, F37C4.5, F37F2.2, F37F2.4, F37H8.10, F38A1.8, F38A3.4, F38A5.2,
F38B7.12, F38B7.15, F38B7.16, F38B7.3, F38E1.6, F38E11.10, F38E11.14, F38E11.25, F38E11.9, F38E9.8, F38G1.t2, F38H4.16, F39B1.5, F39B1.t1, F39B2.14, F39B2.3, F39C12.1, F39C12.6, F39D8.3, F39E9.10, F39G3.3, F39H11.1, F40A3.2, F40A3.6, F40B5.2,
F40E10.14, F40E3.5, F40E3.8, F40E3.9, F40F11.3, F40F11.5, F40F4.7, F40F8.1, F40F8.11, F40F9.14, F40F9.15, F40H3.12, F41A4.3, F41A4.t1, F41B4.1, F41B4.3, F41D3.16, F41D9.15, F41D9.2, F41D9.6, F41D9.t1, F41D9.t2, F41D9.t3, F41D9.t4, F41G4.11,
F41H10.3, F41H10.36, F41H10.4, F42A10.12, F42A10.5, F42A10.t1, F42A10.t2, F42A9.11, F42A9.8, F42C5.13, F42C5.14, F42C5.16, F42C5.6, F42D1.11, F42D1.5, F42D1.7, F42D1.t1, F42F12.14, F42F12.t1, F42G10.4, F42G2.10, F42G2.9, F42G2.t1, F42G4.9, F42G8.16,
F42H10.2, F43A11.8, F43B10.1, F43B10.4, F43C11.14, F43C11.6, F43C9.t1, F43E12.1, F43E12.6, F43E12.8, F43E12.t1, F43E2.1, F43G6.8, F43H9.4, F43H9.5, F44A2.10, F44A2.t1, F44A6.5, F44A6.7, F44A6.8, F44B9.11, F44B9.8, F44D12.17, F44D12.18, F44E2.3,
F44E2.7, F44E2.8, F44E2.9, F44E5.14, F44E5.4, F44E5.5, F44E7.13, F44E7.14, F44E7.15, F44E7.17, F44E7.4, F44E7.5, F44E7.9, F44E8.43, F44E8.44, F44G4.3, F45D3.14, F45D3.15, F45E1.4, F45E12.5, F45E4.15, F45E4.6, F45F2.10, F45H7.11, F46A9.10,
F46B6.15, F46C5.6, F46C8.16, F46C8.17, F46E10.3, F46F2.12, F46F2.3, F46F3.10, F46F3.6, F46G11.14, F46G11.19, F46G11.20, F46G11.t1, F46G11.t2, F46H5.2, F46H5.4, F46H5.9, F46H6.11, F46H6.12, F46H6.7, F47B10.11, F47B3.9, F47B7.10, F47B7.11, F47B7.12,
F47B7.2, F47B8.2, F47B8.3, F47B8.8, F47C8.4, F47D12.9, F47E1.15, F47E1.9, F47E1.t1, F47F6.13, F47G3.4, F47G4.13, F47G4.9, F47G6.t1, F48A11.4, F48B9.8, F48C1.6, F48C11.5, F48E3.11, F48E8.8, F48F5.6, F48F7.5, F48F7.6, F48G7.10, F48G7.4,
F49B2.8, F49C12.12, F49C12.9, F49D11.t1, F49D11.t2, F49E10.12, F49E2.5, F49E2.t1, F52B10.19, F52B10.3, F52B5.9, F52C12.2, F52C9.10, F52C9.t1, F52D10.12, F52D10.7, F52E10.10, F52E10.12, F52E10.7, F52E10.8, F52E10.t3, F52E10.t4, F52E10.t5, F52H2.1, F52H2.10,
F52H2.14, F52H2.5, F52H2.t1, F52H2.t2, F53A2.9, F53B1.2, F53B2.8, F53B3.10, F53B3.12, F53B3.5, F53B3.8, F53C11.4, F53C11.5, F53C3.1, F53C3.6, F53E10.1, F53E10.6, F53E4.1, F53F10.7, F53F4.12, F53F8.10, F53F8.5, F53G12.12, F53G12.16, F53H1.3,
F53H1.4, F53H4.4, F53H4.6, F54A3.10, F54A3.6, F54B11.5, F54B11.9, F54C4.4, F54C9.12, F54C9.14, F54C9.16, F54C9.17, F54C9.9, F54D10.5, F54D11.4, F54D12.16, F54D5.18, F54D5.21, F54D5.22, F54D5.5, F54D5.7, F54D5.9, F54D8.6, F54D8.7, F54E4.14,
F54E4.17, F54E4.6, F54E7.10, F54E7.11, F54G8.6, F54H12.9, F54H5.10, F55A11.1, F55A11.10, F55A11.11, F55A12.16, F55A12.5, F55A3.7, F55A4.12, F55A8.6, F55C10.8, F55C12.13, F55C5.12, F55C7.9, F55D12.1, F55F10.1, F55F3.8, F55F3.t1, F55F3.t2, F55F8.3,
F55G1.7, F55G7.1, F55G7.6, F55G7.t2, F55H12.7, F56A8.10, F56A8.3, F56B3.11, F56B3.3, F56C11.3, F56C3.7, F56C3.t1, F56C9.10, F56D2.9, F56D5.4, F56F10.10, F56F11.2, F56F11.7, F56F3.10, F56F3.11, F56F3.t1, F56F4.10, F56F4.11, F56F4.t2, F56G4.6,
F56H11.10, F56H11.11, F56H11.9, F56H9.2, F57A10.2, F57A8.1, F57B10.17, F57B9.1, F57C2.5, F57F5.t1, F57G12.1, F57G12.6, F57G12.t2, F57H12.10, F58A3.6, F58A4.6, F58A6.1, F58A6.12, F58B3.6, F58B4.10, F58B4.9, F58D5.t1, F58E6.17, F58F12.1, F58G1.11,
F58G1.12, F58G1.2, F58H1.3, F59A2.5, F59A3.14, F59A3.7, F59A6.11, F59A7.5, F59A7.8, F59B1.8, F59B10.4, F59B10.6, F59C12.10, F59C12.11, F59C12.7, F59C12.9, F59C12.t2, F59C12.t3, F59C6.15, F59C6.16, F59C6.17, F59C6.18, F59C6.19, F59D12.11, F59D12.5,
F59E12.14, F59F5.9, F59G1.11, F59G1.4, fah-1, fahd-1, famh-136, fan-1, farl-11, fars-1, fars-3, fat-3, fat-6, fau-1, faxc-1, fbp-1, fbxa-10, fbxa-11, fbxa-124, fbxa-128, fbxa-13, fbxa-141, fbxa-145, fbxa-146, fbxa-153,
fbxa-190, fbxa-222, fbxa-24, fbxa-3, fbxa-4, fbxa-63, fbxa-64, fbxa-65, fbxa-66, fbxa-67, fbxa-76, fbxa-77, fbxa-90, fbxb-58, fbxb-72, fbxb-85, fbxb-88, fbxc-19, fbxc-23, fbxc-33, fbxc-36, fbxc-44, fbxc-52, fbxc-54, fbxl-2,
fbxl-3, fbxl-4, fcd-2, fce-2, fdx-2, fem-1, fem-2, fib-1, figl-1, fip-1, fipp-1, fipr-17, fipr-21, fipr-22, fkb-1, fkb-2, fkb-5, fkb-6, fkb-7, fkh-7, fkh-9, flap-1, flcn-1, fld-1, fli-1,
fln-2, flp-23, flwr-1, fmo-5, fncm-1, fnta-1, fntb-1, frg-1, frm-10, frpr-14, ftt-2, fubl-1, fubl-2, fubl-3, fum-1, fust-1, fzo-1, fzy-1, gad-1, gap-3, garr-1, gas-1, gasr-8, gbas-1, gbb-2,
gcc-1, gck-1, gcl-1, gclm-1, gcn-1, gcn-2, gcna-1, gcy-33, gcy-35, gei-14, gei-15, gei-6, gen-1, ges-1, gex-2, gex-3, gex-4, gfi-2, gfi-3, gfl-1, gfm-1, ggtb-1, ghi-1, gid-1, gid-7,
git-1, glam-1, glb-1, glct-6, gld-2, gld-3, gldi-1, gldi-2, gldi-4, gldi-7, gldi-8, gldr-2, glel-1, glit-1, gln-1, gln-3, glo-4, glp-4, glr-3, glr-6, glrx-10, glt-1, gly-12, gly-13, gly-20,
gly-5, gly-6, gly-7, gly-9, gmap-1, gmeb-1, gmn-1, gmpr-1, gmps-1, gna-1, gob-1, golg-4, gon-14, got-2.2, gpa-1, gpa-12, gpa-7, gpa-9, gpap-1, gpb-2, gpc-2, gpd-2, gphr-1, gpr-1, gpr-158,
gpr-2, gpx-5, gpx-6, gras-1, grk-1, grk-2, grld-1, grp-1, grsp-2, grsp-3, grwd-1, gsa-1, gskl-1, gsox-1, gsp-2, gsr-1, gss-1, gst-12, gst-19, gst-20, gst-24, gst-27, gst-28, gst-31, gst-33,
gst-36, gst-42, gst-43, gst-44, gst-5, gst-7, gst-9, gstk-1, gstk-2, gsy-1, gta-1, gtap-2, gtbp-1, gtf-2E2, gtsf-1, gut-2, gyf-1, gyg-1, H01A20.3, H01A20.4, H03A11.11, H04D03.5, H05C05.1, H05G16.3, H06A10.3,
H06A10.t1, H06I04.11, H06I04.13, H06I04.3, H06I04.8, H06I04.9, H08J11.11, H08J11.13, H08J11.4, H08J11.t3, H08J11.t4, H08J11.t5, H09I01.2, H10E21.1, H11E01.2, H12I19.115, H13N06.10, H13N06.9, H14A12.3, H14A12.8, H14E04.2, H18N23.2, H19M22.4, H20J04.6, H21P03.7,
H22K11.8, H24G06.2, H28G03.2, H35B03.2, H35N09.2, H35N09.t1, H35N09.t2, H36L18.5, H36N01.1, H36N01.4, H37A05.6, H38K22.8, H40L08.1, H40L08.2, H40L08.6, H41C03.3, hach-1, haf-2, haf-3, haf-6, haf-7, haps-1, har-1, hars-1, hasp-1,
hat-1, hcf-1, hcp-1, hcp-3, hcp-6, hda-1, hda-11, hda-6, hecd-1, hel-1, hex-3, hgap-1, hgap-2, hgo-1, hil-1, hil-2, hil-7, him-10, him-17, hinf-1, hint-3, hip-1, hir-1, hira-1, his-24,
his-3, his-31, his-32, his-35, his-37, his-38, his-4, his-40, his-41, his-42, his-5, his-59, his-6, his-60, his-61, his-62, his-63, his-64, his-67, his-68, his-71, his-72, hlb-1, hlh-1, hlh-11,
hlh-30, hmg-1.1, hmg-1.2, hmg-11, hmg-20, hmg-4, hmg-6, hmgr-1, hmgs-1, hmp-1, hphd-1, hpo-11, hpo-18, hpo-29, hpo-35, hpo-8, hpo-9, hpr-17, hpr-9, hrde-4, hrg-1, hrpa-1, hrpf-1, hrpf-2, hrpk-1,
hrpl-1, hrpr-1, hrpu-1, hrpu-2, hsb-1, hsp-1, hsp-110, hsp-12.6, hsp-16.11, hsp-16.2, hsp-16.41, hsp-3, hsp-43, hsp-6, hsp-60, hsp-90, hsr-9, hst-1, hst-2, hst-6, htz-1, hum-2, hut-1, hxk-2, hxk-3,
hyl-2, hyls-1, iars-1, icd-1, icd-2, icln-1, idh-2, idha-1, idhb-1, idhg-1, idhg-2, idpp-5, ifbp-1, ife-2, ife-4, ifet-1, iff-1, iff-2, iffb-1, ifg-1, ift-43, ift-81, ify-1, igdb-2, ikb-1,
ikke-1, ile-1, ile-2, ilkp-1, ima-1, ima-2, ima-3, imb-1, imb-2, imb-3, immp-1, immt-1, imp-2, impt-1, inf-1, ins-39, intk-1, ints-1, ints-11, ints-2, ints-4, ints-5, ints-6, ints-8, ints-9,
inx-12, inx-13, ipgm-1, ipla-2, ipla-6, ipla-7, ire-1, irld-6, irx-1, iscu-1, islo-1, isp-1, isw-1, isy-1, itsn-1, ivns-1, JC8.17, jhdm-1, jkk-1, jmjc-1, jmjd-1.2, jmjd-4, jnk-1, jph-1, jtr-1,
jun-1, K01A2.10, K01A2.3, K01D12.18, K01G5.10, K01G5.11, K02A11.10, K02A11.11, K02A11.12, K02A11.6, K02A11.7, K02A11.9, K02A4.11, K02A4.3, K02A4.4, K02A4.9, K02A4.t1, K02A4.t2, K02A6.3, K02B12.11, K02B12.t1, K02B9.10, K02B9.6, K02B9.8, K02B9.9,
K02C4.2, K02C4.7, K02C4.8, K02D10.1, K02D10.3, K02D10.4, K02D10.8, K02D3.2, K02D7.8, K02D7.t1, K02E2.11, K02E2.12, K02E2.6, K02E7.6, K02F2.11, K02F2.5, K02F2.8, K02F3.2, K02G10.14, K02G10.9, K03B8.18, K03B8.t1, K03C7.11, K03H1.19, K04A8.t2,
K04B12.2, K04B12.8, K04C1.2, K04C2.10, K04C2.11, K04C2.8, K04C2.t1, K04C2.t3, K04D7.17, K04F10.1, K04F10.3, K04F10.7, K04G11.8, K04G2.15, K04G2.7, K04G7.1, K05C4.2, K05C4.7, K05C4.8, K05F1.6, K05G3.t1, K06A4.13, K06A4.t1, K06A5.3, K06A9.2,
K06A9.3, K06G5.6, K06H7.2, K06H7.7, K07A1.20, K07A9.5, K07A9.6, K07B1.7, K07C10.5, K07C10.6, K07C10.t1, K07C11.11, K07C11.8, K07C5.11, K07C5.13, K07C5.2, K07C5.3, K07D4.1, K07D4.2, K07E1.1, K07E1.2, K07E3.1, K07E3.2, K07E3.4, K07E8.13,
K07E8.7, K07H8.14, K08A8.5, K08A8.9, K08B12.6, K08B5.2, K08B5.4, K08B5.5, K08B5.7, K08B5.t1, K08B5.t2, K08D10.13, K08D12.3, K08D9.4, K08E5.10, K08E7.11, K08E7.t1, K08F11.6, K08F11.7, K08F4.14, K08F4.3, K08F9.4, K08H10.14, K09A11.1, K09A11.t1,
K09A9.9, K09C4.10, K09C8.11, K09C8.t1, K09E2.3, K09E9.3, K09E9.4, K09E9.5, K09E9.9, K09G1.1, K09H9.5, K09H9.8, K10B2.4, K10B3.5, K10B4.3, K10C3.10, K10D2.5, K10D3.6, K10D3.9, K10H10.11, K10H10.14, K11C4.6, K11D12.13, K11D2.4, K11D5.2,
K11D9.6, K11D9.7, K11E4.10, K11E4.11, K11E4.7, K11E4.9, K11E4.t1, K11E4.t2, K11E4.t3, K11E4.t5, K11E4.t6, K11G12.6, K11H12.12, K11H12.13, K11H12.8, K11H12.t1, K11H3.11, K11H3.9, K11H3.t2, K12F2.3, K12F2.4, K12H4.5, kars-1, kbp-1, kbp-3,
kbp-4, kbp-5, kcc-2, kcmf-1, kel-1, kel-3, ketn-1, kgb-1, kin-1, kin-10, kin-14, kin-20, kin-29, kin-3, klc-1, kle-2, klf-3, klp-11, klp-13, klp-15, klp-16, klp-18, klp-19, klp-20, klp-7,
knl-1, knl-2, knl-3, krr-1, ksr-2, kup-1, kvs-3, kxd-1, lact-5, lact-9, larp-1, larp-5, lbp-2, lbp-4, lbp-9, lcmt-1, ldh-1, ldp-1, lea-1, lec-1, lec-12, lec-2, lec-4, lec-5, lect-2,
lelo-4, lem-2, lem-3, lem-4, lep-2, let-2, let-391, let-504, let-607, let-630, let-70, let-711, let-716, let-721, let-754, let-805, let-858, let-99, letm-1, lev-9, lex-1, lfor-1, lfor-2, lgc-25, lgc-52,
lgg-1, lgg-2, lgg-3, lgl-1, lhgd-1, lhpp-1, lias-1, lid-1, lido-13, lido-7, lig-1, lig-4, lim-8, lin-13, lin-14, lin-15B, lin-17, lin-18, lin-2, lin-23, lin-25, lin-28, lin-35, lin-36, lin-38,
lin-39, lin-4, lin-40, lin-45, lin-46, lin-49, lin-5, lin-53, lin-54, lin-59, lin-61, lin-66, lin-7, lin-9, linc-100, linc-105, linc-107, linc-108, linc-118, linc-126, linc-128, linc-129, linc-131, linc-143, linc-149,
linc-153, linc-167, linc-2, linc-22, linc-27, linc-33, linc-34, linc-39, linc-43, linc-44, linc-50, linc-54, linc-60, linc-73, linc-75, linc-78, linc-8, linc-81, linc-82, linc-84, linc-91, linc-92, lipt-1, lir-3, lis-1,
LLC1.120, lmd-2, lmd-3, lmp-1, lmtr-3, lnp-1, lntl-1, lpd-2, lpd-3, lpd-6, lpd-7, lpd-9, lrk-1, lron-10, lron-8, lrpr-1, lsm-1, lsm-6, lsm-7, lst-2, lst-5, lst-6, lsy-12, lsy-13, lsy-2,
ltah-1.1, ltd-1, luc-7L3, M01E10.5, M01E10.t1, M01E5.3, M01E5.4, M01E5.t1, M01F1.4, M01G5.1, M01H9.3, M01H9.6, M02B7.2, M02D8.3, M02E1.1, M02F4.11, M02F4.t1, M02F4.t2, M03C11.3, M03D4.78, M03F4.6, M04B2.11, M04B2.12, M04B2.4, M04F3.4,
M106.6, M110.3, M117.11, M117.12, M142.5, M163.12, M163.13, M163.15, M163.19, M176.13, M18.11, M18.12, M18.6, M28.13, M57.t1, M60.6, M7.12, M7.15, M70.5, M79.11, M79.12, M79.14, M79.15, M88.10, maa-1,
mab-20, maco-1, madd-3, madf-10, madf-11, madf-2, madf-8, madf-9, maea-1, mafr-1, mag-1, mai-2, mak-2, malt-1, manf-1, mans-1, mans-3, maph-1.1, maph-1.3, marb-1, marc-6, mars-1, mask-1, mat-1, math-33,
mau-2, mbf-1, mbk-1, mboa-3, mboa-7, mca-2, mccc-1, mcd-1, mce-1, mcm-10, mcm-2, mcm-3, mcm-3AP, mcm-4, mcm-5, mcm-6, mcm-7, mcrs-1, mct-4, mcu-1, mdf-2, mdh-1, mdh-2, mdl-1, mdt-1.2,
mdt-18, mdt-19, mdt-22, mdt-26, mdt-6, mdt-8, mdt-9, mec-6, mecr-1, meg-3, mei-1, meic-1, mekk-3, mel-26, mel-46, melo-1, melo-2, memb-1, mep-1, mes-2, mes-3, mes-4, mes-6, mesp-1, met-1,
metl-1, metl-17, metl-2, metr-1, mev-1, mex-1, mfap-1, mff-2, mfsc-1, mfsd-13.1, mgrn-1, mib-1, mics-1, micu-1, micu-3, mif-1, mif-3, mif-4, mig-15, mig-22, mig-38, mig-5, miga-1, mir-1, mir-1831,
mir-2, mir-2207, mir-2213, mir-2214, mir-2218.1, mir-228, mir-229, mir-230, mir-238, mir-244, mir-253, mir-353, mir-354, mir-42, mir-43, mir-44, mir-47, mir-4920, mir-4929, mir-4932, mir-4934, mir-4936, mir-52, mir-53, mir-54,
mir-55, mir-5549, mir-5551, mir-5595, mir-56, mir-58.1, mir-64, mir-65, mir-66, mir-67, mir-79, mir-80, mir-800, mir-8186.2, mir-8192, mir-8196.1, mir-8201, mir-8204, mir-8208, mir-8209, mir-8212, mir-90, mis-12, misc-1, mix-1,
miz-1, mlc-1, mlc-5, mlcd-1, mlk-1, mma-1, mmab-1, mmad-1, mmcm-1, mnat-1, mnk-1, moa-2, moag-4, mob-3, mocs-1, mog-1, mog-3, mog-4, mog-5, mog-7, mom-1, mpdu-1, mpk-2, mppb-1, mpst-7,
mpz-3, mpz-5, mrck-1, mre-11, mrg-1, mrpl-1, mrpl-11, mrpl-12, mrpl-13, mrpl-15, mrpl-16, mrpl-17, mrpl-18, mrpl-19, mrpl-2, mrpl-20, mrpl-23, mrpl-28, mrpl-34, mrpl-35, mrpl-36, mrpl-37, mrpl-39, mrpl-40, mrpl-44,
mrpl-45, mrpl-47, mrpl-49, mrpl-55, mrpl-58, mrpl-9, mrpr-1, mrps-10, mrps-12, mrps-15, mrps-16, mrps-17, mrps-18B, mrps-18C, mrps-21, mrps-24, mrps-25, mrps-28, mrps-31, mrps-35, mrps-7, mrps-9, mrrf-1, mrt-2, msp-52,
msra-1, mstr-1, mtch-1, mtcu-2, mtg-1, mtm-3, mtm-5, mtm-9, mtr-4, mtrf-1L, mtss-1, mtx-1, mua-6, mup-2, mut-15, mut-16, mut-7, mvb-12, mxl-3, myrf-1, myrf-2, mys-1, mys-4, nac-1, nac-3,
nap-1, nape-1, nars-1, nas-10, nas-29, nas-8, nasp-1, nasp-2, natb-1, natc-1, nath-10, nbet-1, ncap-1, ncbp-1, ncbp-2, ncs-2, ncs-3, ncs-4, ncs-5, ndab-1, ndab-2, ndc-80, ndk-1, ndrr-2, ndua-1,
ndua-13, ndua-2, ndua-7, ndua-8, ndub-3, ndub-6, ndub-7, ndub-8, nduc-2, nduf-11, nduf-2.2, nduf-6, nduf-7, nduf-9, ndus-8, nduv-2, nduv-3, ndx-6, ned-8, nefr-1, nep-1, nep-25, nep-26, nex-1, nfi-1,
nfx-1, nfya-1, nfyc-1, ngat-1, nhl-2, nhl-3, nhr-1, nhr-101, nhr-104, nhr-119, nhr-13, nhr-131, nhr-132, nhr-133, nhr-135, nhr-136, nhr-142, nhr-15, nhr-151, nhr-152, nhr-156, nhr-168, nhr-17, nhr-178, nhr-180,
nhr-182, nhr-190, nhr-202, nhr-206, nhr-207, nhr-21, nhr-212, nhr-228, nhr-237, nhr-238, nhr-25, nhr-255, nhr-256, nhr-27, nhr-28, nhr-3, nhr-32, nhr-35, nhr-40, nhr-42, nhr-46, nhr-47, nhr-48, nhr-49, nhr-50,
nhr-56, nhr-58, nhr-64, nhr-65, nhr-66, nhr-68, nhr-69, nhr-78, nhr-80, nhr-83, nhr-85, nhr-87, nhr-88, nhr-90, nhr-94, nhr-97, nhx-5, nifk-1, nipa-1, nipi-3, nkat-3, nkb-1, nlf-1, nlp-24, nlp-28,
nlp-29, nlp-31, nlp-33, nlp-34, nmad-1, nmat-2, nmt-1, nmtn-1, nobh-1, noca-1, noca-2, nog-1, nol-10, nol-14, nol-53, nol-56, nol-58, nol-6, nola-3, nonu-1, nos-3, nosr-1, npp-1, npp-10, npp-12,
npp-13, npp-14, npp-15, npp-16, npp-18, npp-19, npp-2, npp-21, npp-22, npp-23, npp-25, npp-3, npp-5, npp-6, npp-7, npp-8, npp-9, npr-23, nprt-1, nra-2, nra-4, nrd-1, nrde-2, nrde-4, nrsn-1,
nse-1, nse-4, nsf-1, nspc-17, nspd-11, nspe-8, nspf-1, nsph-1.2, nssp-57, nssp-71, nst-1, nstp-10, nstp-6, nsun-1, nsun-5, nta-1, ntfc-1, ntl-11, ntl-2.1, ntl-4, nuaf-1, nucb-1, nucl-1, nud-1, num-1,
nuo-1, nuo-2, nuo-6, nurf-1, nxf-1, nyn-2, oac-33, oac-46, oatr-1, obr-4, oga-1, ogdh-2, ooc-3, orc-1, orc-3, orc-4, orc-5, osgn-1, ost-1, ostd-1, ostf-4, otub-1, otub-2, paa-1, pab-1,
pab-2, pabp-2, paf-2, pafo-1, pah-1, pak-2, pals-22, pals-27, pals-31, pan-1, panl-2, panl-3, pap-1, paqr-1, paqr-2, par-2, par-3, par-5, pars-2, pas-1, pas-3, pas-4, pas-5, pas-7, pash-1,
pat-10, pat-4, pat-6, patr-1, pbrm-1, pbs-1, pbs-2, pbs-3, pbs-4, pbs-7, pcaf-1, pcbd-1, pcca-1, pccb-1, pcf-11, pch-2, pck-1, pck-2, pcm-1, pcmd-1, pcn-1, pcrg-1, pde-12, pde-2, pde-4,
pde-6, pdhb-1, pdhk-2, pdi-2, pdi-3, pdi-6, pdl-1, pdp-1, pdr-1, pdtf-1, pdxk-1, peb-1, pek-1, pelo-1, pen-2, penr-1, perm-3, pes-5, pes-9, pfd-1, pfd-3, pfd-4, pfd-5, pfd-6, pfkb-1.1,
pfn-2, pfs-2, pgam-5, pges-2, pghm-1, pgk-1, pgm-2, pgph-3, phaf-1, phb-1, phb-2, phdh-1, phf-10, phf-14, phf-15, phf-31, phf-34, phip-1, phka-1, phm-2, pho-11, picd-1, pid-3, pif-1, pifk-1A,
pifk-1B, pig-1, piga-1, pigb-1, pigm-1, pign-1, pigx-1, piit-1, piki-1, pinn-1, pir-1, pir-2, pisy-1, pix-1, pkc-3, pkd-2, pkg-2, pkhm-2, plag-15, plc-4, pld-1, plin-1, plk-1, plp-1, plp-2,
plpp-1.2, plrg-1, pmk-2, pmlr-1, pmp-2, pmp-3, pmpl-1, pms-2, pmt-1, pmt-2, pnn-1, pnp-1, pnpt-1, pola-1, pold-1, pole-1, pole-4, polh-1, polk-1, polq-1, popl-1, popl-7, pot-1, ppcd-1, ppfr-1,
ppfr-2, ppgn-1, pph-4.1, pph-4.2, pph-5, ppk-3, ppm-1.A, ppm-1.D, ppm-1.G, ppm-1.H, ppm-2, pptr-2, pqbp-1.1, pqbp-1.2, pqn-20, pqn-21, pqn-37, pqn-39, pqn-41, pqn-51, pqn-53, pqn-59, pqn-68, pqn-70, pqn-71,
pqn-72, pqn-80, pqn-87, praf-3, prcc-1, prdx-2, prel-1, prel-3, pri-1, prk-1, prmt-1, pro-1, pro-3, prp-18, prp-19, prp-21, prp-31, prp-40, prp-8, prp-9, prpf-4, prx-13, prx-19, pry-1, psf-1,
psf-3, psme-4, ptl-1, ptp-2, ptp-3, ptp-4A2, ptpn-22, ptps-1, ptr-13, ptr-6, ptrn-1, puf-12, puf-9, pus-1, pvf-1, pyc-1, pyk-2, pyr-1, qars-1, qdpr-1, R01B10.2, R01B10.7, R01E6.11, R01E6.16, R01E6.19,
R01H2.8, R01H5.2, R01H5.t1, R02D3.8, R02D5.18, R02E12.t1, R03E1.t1, R03E1.t2, R03E9.7, R03E9.9, R03G5.6, R03G8.4, R04A9.3, R04A9.t1, R04B5.5, R04D3.13, R04D3.t2, R04D3.t3, R04D3.t5, R04E5.13, R04E5.14, R04E5.17, R04E5.9, R04E5.t2, R04E5.t3

Factor: snu-23 (Putative zinc finger matrin-type protein snu-23)
